Gene signatures from one study
Organism: Homo sapiens
Source: MSigDB 2026.2.Hs, chemical and genetic perturbations

56 genes: DDX11, SRSF7, S1PR5, SLC39A6, HSDL2, ZNF585A, ARLN, CCZ1, ADPGK, TMTC4, CDK1, SELENOT, ACTB, RPL15, DDOST, PLSCR1, BUB3, CSTF3, PROX1, SNX10, DLX5, LONP2, LAPTM4B, HMGB1, HMMR, ZNF207, NOLC1, STMP1, CCNG2, MED21, PPA2, STK17A, CCNC, USP15, MSH2, ALDOB, PEG10, KPNA1, CYCS, PSME3, AMD1, IFNAR1, NDC1, PCID2, CNOT9, SRRM1, MRPL42, CPE, TUBGCP5, GNPDA2, OSGEPL1, SNX5, EZR, YWHAQ, TMEM50B, SLC30A5
These are: Genes down-regulated in H720 cells (lung cancer) after treatment with L663536 (MK886), an inhibitor of leukotriene biosynthesis. Source: Table 1S.
Set name: MAYBURD_RESPONSE_TO_L663536_DN

32 genes: ARHGAP26, ASXL2, BROX, EIF2AK3, GARS1, GLI4, HDLBP, HNRNPUL1, IKZF1, IL1RAP, LINC00471, LINC00472, MED12, MZF1, PLEKHG5, RAB17-DT, RFNG, SEMA6B, SF3A2, SGCZ, SLC1A4, SLC38A2, SLC7A11, SMARCA4, SNX6, TAFA2, TRIDDENT, TRIM8, USP11, WDR19, YARS1, ZNF346
These are: Genes up-regulated in H720 cells (lung cancer) after treatment with L663536 (MK886), an inhibitor of leukotriene biosynthesis. Source: Table 1S.
Set name: MAYBURD_RESPONSE_TO_L663536_UP

Publication: Mayburd AL et al., PMID 16551867
Datasets: GSE3202
Abstract: The small molecular inhibitor MK886 is known to block 5-lipoxygenase-activating protein ALOX5AP and shows antitumor activity in multiple human cell lines. The broad antitumor therapeutic window reported in vivo for MK886 in rodents supports further consideration of this structural class. Better understanding of the mode of action of the drug is important for application in humans to take place. Affymetrix microarray study was conducted to explore MK886 pharmacologic mechanism. Ingenuity Pathway Analysis software was applied to validate the results at the transcriptional level by putting them in the context of an experimental proteomic network. Genes most affected by MK886 included actin B and focal adhesion components. A subsequent National Cancer Institute-60 panel study, RT-PCR validation followed by confocal microscopy, and Western blotting also pointed to actin B down-regulation, filamentous actin loss, and disorganization of the transcription machinery. In agreement with these observations, MK886 was found to enhance the effect of UV radiation in H720 lung cancer cell line. In light of the modification of cytoskeleton and cell motility by lipid phosphoinositide 3-kinase products, MK886 interaction with actin B might be biologically important. The low toxicity of MK886 in vivo was modeled and explained by binding and transport by dietary lipids. The rate of lipid absorbance is generally higher for tumors, suggesting a promise of a targeted liposome-based delivery system for this drug. These results suggest a novel antitumor pharmacologic mechanism.
